# auditory receptor cell stereocilium organization

Organism: Sus scrofa
Source: Gene Ontology annotations
Aspect: biological process
Evidence codes: IBA biological aspect of ancestor; IEA electronic annotation; ISS sequence or structural similarity

A process that is carried out at the cellular level which results in the assembly, arrangement of constituent parts, or disassembly of a stereocilium. A stereocilium is an actin-based protrusion from the apical surface of auditory hair cells.

Genes annotated directly (5):
- SOD1 (superoxide dismutase 1): involved in, ISS
- PLS1 (plastin 1): involved in, IEA
- CLRN2 (clarin 2): involved in, IEA
- MYO3B (myosin IIIB): involved in, IEA
- WHRN (whirlin): involved in, IBA

Identifier: GO:0060088
Synonyms: auditory receptor cell stereocilium organisation
Parent terms: is a inner ear receptor cell stereocilium organization; part of auditory receptor cell morphogenesis
